PD232836
Homo sapiens, Probes & Drugs

Targets (4):
- TGR: biochemical pActivity 4.3
- SMN1 (survival of motor neuron 1, telomeric): biochemical pActivity 8.35
- ALDH1A1 (aldehyde dehydrogenase 1 family member A1): biochemical pActivity 5.05
- FFP: biochemical pActivity 4.65
